sterol 24-C-methyltransferase activity
Candida albicans SC5314, Gene Ontology annotations

Catalysis of the reaction: S-adenosyl-L-methionine + zymosterol = fecosterol + H+ + S-adenosyl-L-homocysteine.

Identifier: GO:0003838
Synonyms: delta(24)-sterol C-methyltransferase activity; sterol 24C methyltransferase activity
Parent terms: is a C-methyltransferase activity; is a S-adenosylmethionine-dependent methyltransferase activity
Aspect: molecular function
Evidence codes: IBA biological aspect of ancestor; IDA direct assay; IGI genetic interaction; IMP mutant phenotype; ISS sequence or structural similarity

Genes annotated directly (1):
- ERG6 (sterol 24-C-methyltransferase): enables, IDA PMID:37005772; IDA PMID:20946868; IGI with SGD:S000004467 PMID:9593144; IMP PMID:9593144; 3 more
